Organism: Xenopus laevis
Source: Alliance of Genome Resources disease annotations
Evidence codes: IEA electronic annotation

Associated genes (2):
- fshb.L (follicle stimulating hormone subunit beta L homeolog): implicated via orthology, IEA based on FSHB (Hsa)
- fshb.S (follicle stimulating hormone subunit beta S homeolog): implicated via orthology, IEA based on FSHB (Hsa)

Disease: hypogonadotropic hypogonadism 24 without anosmia
A hypogonadotropic hypogonadism that has material basis in homozygous or compound heterozygous mutation in the FSHB gene on chromosome 11p14.
Identifier: DOID:0090088
Synonyms: HH24; hypogonadotropic hypogonadism 24 with or without anosmia; isolated follicle-stimulating hormone deficiency; isolated FSH deficiency
Parent terms: is a autosomal recessive disease; is a hypogonadotropic hypogonadism; is a oligospermia
